# catalytic activity, acting on a tRNA

Organism: Gallus gallus
Source: Gene Ontology annotations
Aspect: molecular function
Evidence codes: IEA electronic annotation

Catalytic activity that acts to modify a tRNA.

Genes annotated directly (2):
- ANKZF1 (ankyrin repeat and zinc finger domain containing 1): enables, IEA
- PRORSD1P (prolyl-tRNA synthetase associated domain containing 1, pseudogene): enables, IEA

Further genes annotated to more specific terms (128):
DALRD3, EPRS, AARS2, LARS, DTD2, RPUSD1, ELAC2, LARS2, FDXACB1, MTFMT, DUS4L, SARS1, A0A8V1AAU9, LOC107049913, TSEN2, TRUB2, QRSL1, TRMU, QARS, HARS2, RARS, PUS10, RARS2, CDKAL1, BCDIN3D,
TRDMT1, TRMT1L, NARS, LOC107051715, PUS7, NSUN2, ELP3, PUS3, LRRC47, RPUSD2, FARS2, CARS, TRMT12, PRORP, POP4, TRPT1, THG1L, F1P137, ADAR, LOC101750690, TRMT61B, RPP25, TRMT2A, METTL8, PSTK,
AARS1, WARS, ALKBH1, QTRT2, ATE1, ADARB1, TRMT9B, METTL6, CHST4, TARS, TARBP1, THUMPD2, MTO1, TRIT1, YARS2, SARS2, CARS2, YARS, FARSB, CDK5RAP1, NAT10, TARS2, TRMT11, RPP38, IARS,
DTWD2, GTDC1, ADARB2, ALKBH8, DARS2, PTRH2, ADAT2, TRMT5, OSGEPL1, A0A8V0XGA7, FARSA, DUS3L, DTWD1, TRMT10A, IARS2, POP1, DUS1L, FTSJ1, DUS2, A0A8V0ZRA9, NSUN3, AARSD1, TYW1, TRMT10C, TYW3,
RNaseP_nuc, GTPBP3, FTO, PUSL1, TRMT10B, DTD1, THUMPD3, NARS2, TRNT1, TARSL2, PTRHD1, PUS1, MRPL58, TRMT13, TRMT2B, EARS2, HARS1, TRMT61A, METTL2B, TYW5, DARS, GATB, QNG1, SEPSECS, ADAT1,
RNASE6, TRMT44, TTC4

Identifier: GO:0140101
Parent terms: is a catalytic activity, acting on RNA
Child terms with annotated genes: tRNA 2'-phosphotransferase activity (1); aminoacyl-tRNA deacylase activity (10); peptidyl-tRNA hydrolase activity (3); arginyl-tRNA--protein transferase activity (1); methionyl-tRNA formyltransferase activity (1); tRNA-specific ribonuclease activity (9); CCA tRNA nucleotidyltransferase activity (1); aminoacyl-tRNA ligase activity (41); tRNA methyltransferase activity (26); tRNA guanylyltransferase activity (1); tRNA-specific adenosine deaminase activity (6); tRNA-guanosine(34) queuine transglycosylase activity (2); tRNA-uridine aminocarboxypropyltransferase activity (2); tRNA-queuosine(34) beta-mannosyltransferase activity (1); tRNA dihydrouridine synthase activity (4); tRNA-2-methylthio-N(6)-dimethylallyladenosine(37) synthase activity (1); tRNA (N(6)-L-threonylcarbamoyladenosine(37)-C(2))-methylthiotransferase activity (1); L-seryl-tRNA(Sec) kinase activity (1); glutaminyl-tRNA synthase (glutamine-hydrolyzing) activity (2); tRNA cytidine N4-acetyltransferase activity (1); tRNA dimethylallyltransferase activity (1); tRNA-5-taurinomethyluridine 2-sulfurtransferase activity (1); tRNA N(6)-L-threonylcarbamoyladenine synthase activity (1); seryl-selenocysteinyl-tRNA kinase activity (1); O-phosphoseryl-tRNA(Sec) selenium transferase activity (1); tRNA-4-demethylwyosine synthase activity (1); tRNA 4-demethylwyosine alpha-amino-alpha-carboxypropyltransferase activity (1); tRNA(Phe) (7-(3-amino-3-carboxypropyl)wyosine37-C2)-hydroxylase activity (1); tRNA pseudouridine synthase activity (9); tRNA uridine(34) acetyltransferase activity (1); CCACCA tRNA nucleotidyltransferase activity (1); tRNA 5-taurinomethyluridine synthase activity (2); 2-oxoglutarate-dependent tRNA 5-methylcytidine formyltransferase activity (1); tRNA demethylase activity (2)
